Urethral atresia
Homo sapiens, Human Phenotype Ontology gene annotations

Congenital anomaly characterized by closure or failure to develop an opening in the urethra.

Identifier: HP:0000068
Synonyms: Absent urethral opening; Urethral opening absent
Parent terms: is a Abnormality of the urethra

Genes with this phenotype in their diseases (23):
- TXNDC15 (thioredoxin domain containing 15): Meckel syndrome (ORPHA:564, occasional)
- FREM2 (FRAS1 related extracellular matrix 2): Fraser syndrome (ORPHA:2052, occasional)
- ZIC3 (Zic family zinc finger 3): VACTERL association, X-linked, with or without hydrocephalus (OMIM:314390)
- CSPP1 (centrosome and spindle pole associated protein 1): Meckel syndrome (ORPHA:564, occasional)
- TMEM216 (transmembrane protein 216): Meckel syndrome (ORPHA:564, occasional)
- MKS1 (MKS transition zone complex subunit 1): Meckel syndrome (ORPHA:564, occasional)
- TCTN3 (tectonic family member 3): Meckel syndrome (ORPHA:564, occasional)
- TP63 (tumor protein p63): EEC syndrome (ORPHA:1896, frequent)
- B9D1 (B9 domain containing 1): Meckel syndrome (ORPHA:564, occasional)
- RPGRIP1 (RPGR interacting protein 1): Meckel syndrome (ORPHA:564, occasional)
- TMEM237 (transmembrane protein 237): Meckel syndrome (ORPHA:564, occasional)
- TMEM231 (transmembrane protein 231): Meckel syndrome (ORPHA:564, occasional)
- TMEM107 (transmembrane protein 107): Meckel syndrome (ORPHA:564, occasional)
- TCTN2 (tectonic family member 2): Meckel syndrome (ORPHA:564, occasional)
- CC2D2A (coiled-coil and C2 domain containing 2A): Meckel syndrome (ORPHA:564, occasional)
- FRAS1 (Fraser extracellular matrix complex subunit 1): Fraser syndrome (ORPHA:2052, occasional)
- TCTN1 (tectonic family member 1): Meckel syndrome (ORPHA:564, occasional)
- RPGRIP1L (RPGRIP1 like): Meckel syndrome (ORPHA:564, occasional)
- B9D2 (B9 domain containing 2): Meckel syndrome (ORPHA:564, occasional)
- CEP290 (centrosomal protein 290): Meckel syndrome (ORPHA:564, occasional)
- GRIP1 (glutamate receptor interacting protein 1): Fraser syndrome (ORPHA:2052, occasional)
- WNT3 (Wnt family member 3): tetraamelia syndrome 1 (OMIM:273395, 1/3)
- TMEM67 (transmembrane protein 67): Meckel syndrome (ORPHA:564, occasional)
